GO term: XPC complex
Organism: Homo sapiens
Source: Gene Ontology annotations
Aspect: cellular component
Evidence codes: IBA biological aspect of ancestor; IDA direct assay; IPI physical interaction
A nucleotide-excision repair complex that is involved in damage sensing during global genome nucleotide excision repair (GG-NER). It is part of the pre-incision (or initial recognition) complex bound to sites of DNA damage. In human, it is composed of XPC, RAD23B and CETN2.
Identifier: GO:0071942
Parent terms: is a nucleotide-excision repair complex

Genes annotated directly (3):
- CETN2 (centrin 2): part of, IDA PMID:11279143; IPI PMID:21962512
- XPC (XPC complex subunit, DNA damage recognition and repair factor): part of, IDA PMID:11279143; IPI PMID:21962512; IDA PMID:31527837; IBA
- RAD23B (RAD23 nucleotide excision repair protein B): part of, IDA PMID:11279143; IPI PMID:21962512
